Organism: Candida dubliniensis CD36
Source: Gene Ontology annotations
Aspect: biological process
Evidence codes: IEA electronic annotation

Genes annotated directly (1):
- CD36_34520 (pyridoxine 4-dehydrogenase): acts upstream of or within, IEA

GO term: pyridoxal biosynthetic process
The chemical reactions and pathways resulting in the formation of 3-hydroxy-5-(hydroxymethyl)-2-methyl-4-pyridinecarboxaldehyde, one of the vitamin B6 compounds.
Identifier: GO:0042821
Synonyms: pyridoxal anabolism; pyridoxal biosynthesis; pyridoxal formation; pyridoxal synthesis
Parent terms: is a pyridoxal metabolic process; is a vitamin B6 biosynthetic process; is a aldehyde biosynthetic process
